Organism: Homo sapiens
Source: Probes & Drugs

Targets (6):
- RAB9A (RAB9A, member RAS oncogene family): biochemical pActivity 6.95
- ALDH1A1 (aldehyde dehydrogenase 1 family member A1): biochemical pActivity 5.2
- NPC1 (NPC intracellular cholesterol transporter 1): biochemical pActivity 6.05
- PHKA2 (phosphorylase kinase regulatory subunit alpha 2): biochemical pActivity 4.85
- RORC (RAR related orphan receptor C): biochemical pActivity 5.38
- PKM (pyruvate kinase M1/2): biochemical pActivity 5.05

Compound: PD228094
